GO term: Purkinje myocyte to ventricular cardiac muscle cell signaling
Species: Homo sapiens
Database: Gene Ontology annotations
Description: Any process that mediates the transfer of information from a Purkinje myocyte to a ventricular cardiac muscle cell.
Identifier: GO:0086029
Synonyms: Purkinje myocyte to ventricular cardiac muscle cell signalling
Parent terms: is a cell-cell signaling; is a Purkinje myocyte to ventricular cardiac muscle cell communication
Child terms with annotated genes: Purkinje myocyte action potential (3)
Aspect: biological process
Evidence codes: IEA electronic annotation; ISS sequence or structural similarity; NAS non-traceable author statement

Genes annotated directly (2):
- RYR2 (ryanodine receptor 2): involved in, ISS; IEA
- CASQ2 (calsequestrin 2): involved in, NAS PMID:22198169

Further genes annotated to more specific terms (3):
- SCN1B (sodium voltage-gated channel beta subunit 1)
- SCN5A (sodium voltage-gated channel alpha subunit 5)
- TRPM4 (transient receptor potential cation channel subfamily M member 4)
